Organism: Homo sapiens
Source: Harmonizome dataset TISSUES Text-mining Tissue Protein Expression Evidence Scores
Set type: tissue
Association: protein-tissue associations from automated text-mining of biomedical literature
Measurement: association by text-mining

Genes (112):
- ENOX1 (ecto-NOX disulfide-thiol exchanger 1)
- IQCH (IQ motif containing H)
- TMEM102 (transmembrane protein 102)
- AXIN2 (axin 2)
- CSTL1 (cystatin like 1)
- FAM3A (FAM3 metabolism regulating signaling molecule A)
- GSPT2 (G1 to S phase transition 2)
- IREB2 (iron responsive element binding protein 2)
- KIFC3 (kinesin family member C3)
- RAB20 (RAB20, member RAS oncogene family)
- UGGT1 (UDP-glucose glycoprotein glucosyltransferase 1)
- GUSB (glucuronidase beta)
- IGLV9-49 (immunoglobulin lambda variable 9-49)
- ETFA (electron transfer flavoprotein subunit alpha)
- LRRC38 (leucine rich repeat containing 38)
- CRPPA (CDP-L-ribitol pyrophosphorylase A)
- RPS16 (ribosomal protein S16)
- NMS (neuromedin S)
- UGP2 (UDP-glucose pyrophosphorylase 2)
- CLPB (ClpB family mitochondrial disaggregase)
- KLK15 (kallikrein related peptidase 15)
- NACA (nascent polypeptide associated complex subunit alpha)
- SCGB1A1 (secretoglobin family 1A member 1)
- CCDC34 (coiled-coil domain containing 34)
- SLC7A4 (solute carrier family 7 member 4)
- ETV3 (ETS variant transcription factor 3)
- WRNIP1 (WRN helicase interacting protein 1)
- DDX47 (DEAD-box helicase 47)
- COPS2 (COP9 signalosome subunit 2)
- SARS1 (seryl-tRNA synthetase 1)
- AGO1 (argonaute RISC component 1)
- FBXO17 (F-box protein 17)
- FBP1 (fructose-bisphosphatase 1)
- KHDRBS3 (KH RNA binding domain containing, signal transduction associated 3)
- CALM3 (calmodulin 3)
- CALM2 (calmodulin 2)
- CALM1 (calmodulin 1)
- ACO2 (aconitase 2)
- PAX7 (paired box 7)
- TARS1 (threonyl-tRNA synthetase 1)
- SIRT4 (sirtuin 4)
- CHMP2A (charged multivesicular body protein 2A)
- MRS2 (magnesium transporter MRS2)
- WNT3 (Wnt family member 3)
- PTBP1 (polypyrimidine tract binding protein 1)
- ACO1 (aconitase 1)
- PDHX (pyruvate dehydrogenase complex component X)
- NIT1 (nitrilase 1)
- MGAM (maltase-glucoamylase)
- HHAT (hedgehog acyltransferase)
- PYGB (glycogen phosphorylase B)
- PYGL (glycogen phosphorylase L)
- PYGM (glycogen phosphorylase, muscle associated)
- SLK (STE20 like kinase)
- CRYGD (crystallin gamma D)
- MLX (MAX dimerization protein MLX)
- ARF1 (ARF GTPase 1)
- TERF1 (telomeric repeat binding factor 1)
- KARS1 (lysyl-tRNA synthetase 1)
- FDFT1 (farnesyl-diphosphate farnesyltransferase 1)
- NME3 (NME/NM23 nucleoside diphosphate kinase 3)
- NME4 (NME/NM23 nucleoside diphosphate kinase 4)
- APOA1 (apolipoprotein A1)
- MT2A (metallothionein 2A)
- AGPS (alkylglycerone phosphate synthase)
- PHF1 (PHD finger protein 1)
- CYP20A1 (cytochrome P450 family 20 subfamily A member 1)
- CILK1 (ciliogenesis associated kinase 1)
- ARF6 (ARF GTPase 6)
- PRSS21 (serine protease 21)
- PIK3C2A (phosphatidylinositol-4-phosphate 3-kinase catalytic subunit type 2 alpha)
- GRIN2B (glutamate ionotropic receptor NMDA type subunit 2B)
- GRIK1 (glutamate ionotropic receptor kainate type subunit 1)
- GLO1 (glyoxalase I)
- CYCS (cytochrome c, somatic)
- PITX1 (paired like homeodomain 1)
- HMX1 (H6 family homeobox 1)
- SRY (sex determining region Y)
- PCK2 (phosphoenolpyruvate carboxykinase 2, mitochondrial)
- PCK1 (phosphoenolpyruvate carboxykinase 1)
- ZKSCAN7 (zinc finger with KRAB and SCAN domains 7)
- TFAM (transcription factor A, mitochondrial)
- CSN1S1 (casein alpha s1)
- TNNT2 (troponin T2, cardiac type)
- SUCLG2 (succinate-CoA ligase GDP-forming subunit beta)
- APOA2 (apolipoprotein A2)
- MTR (5-methyltetrahydrofolate-homocysteine methyltransferase)
- OLR1 (oxidized low density lipoprotein receptor 1)
- H4C1 (H4 clustered histone 1)
- H4C2 (H4 clustered histone 2)
- H4C3 (H4 clustered histone 3)
- H4C14 (H4 clustered histone 14)
- H4C15 (H4 clustered histone 15)
- H4C8 (H4 clustered histone 8)
- H4C9 (H4 clustered histone 9)
- H4C11 (H4 clustered histone 11)
- H4C12 (H4 clustered histone 12)
- H4C4 (H4 clustered histone 4)
- H4C5 (H4 clustered histone 5)
- H4C6 (H4 clustered histone 6)
- NME2 (NME/NM23 nucleoside diphosphate kinase 2)
- H4C13 (H4 clustered histone 13)
- H4C16 (H4 histone 16)
- TSKU (tsukushi, small leucine rich proteoglycan)
- CCL22 (C-C motif chemokine ligand 22)
- STK11 (serine/threonine kinase 11)
- MDH2 (malate dehydrogenase 2)
- MDH1 (malate dehydrogenase 1)
- PTPA (protein phosphatase 2 phosphatase activator)
- CAT (catalase)
- CETP (cholesteryl ester transfer protein)
- FOXP2 (forkhead box P2)

Gene list: branch
A natural subdivision of a plant stem; especially: a secondary shoot or stem (as a bough) arising from a main axis (as of a tree). (BRENDA Tissue and Enzyme Source Ontology, BTO_0000148)
